Organism: Homo sapiens
Source: Harmonizome dataset TargetScan Predicted Conserved microRNA Targets
Set type: microRNA
Association: target gene-microRNA associations predicted using conserved miRNA seed sequences
Measurement: association by computational motif search

Genes (193):
CDH10, NUDT7, TTBK2, TJP1, GNG13, CUX1, RBFOX3, IRX2, CEBPG, TAB2, UBE2D2, SEPTIN6, SERBP1, SSBP3, ATP8A2, SS18, CDIN1, ARID1A, SCAI, UBN1, TSC1, RSBN1, PLEKHG7, POF1B, TMEM219,
FAM20B, VSIG10L, HPDL, UMODL1, HMBOX1, ZNF655, DDX3X, DHX40, BFAR, PRR7, TLX2, TIPE3, LDB3, THRA, SLC10A7, TSTD3P, POU2F3, MAGIX, STAG3L4, CRY2, HILPDA, HDX, CD36, ZFHX4, ERMAP,
SMARCA5, NFIA, CD47, PDE10A, NFE2, RABEP1, JAZF1, POGZ, SRGAP3, INHBB, WTAP, L3MBTL4, SNAI1, ANAPC7, FAM219A, USF3, EN2, TP53, RPAIN, PLAGL2, TSLIG3A, BAHCC1, RABGAP1, C3orf70, ZDHHC5,
SUSD6, SOCS6, RANBP2, IRAG1, ADPRHL1, HOXA11, UBE2B, EIF4G2, LDLRAD4, IGDCC3, H3-3B, ST8SIA2, FOXG1, CLHC1, DLGAP4, CBX5, SIAH3, HOXC11, STN1, ZNF2, AGAP2, TLL1, PHB1, ETV6, CNOT2,
SMAD2, DGKZ, EGFLAM, SSTR1, NDUFAF3, PRP4K, SAP130, TMEM33, PPARGC1B, MAPK8IP2, GPX2, ZNF652, CCND2, GJA5, PRR30, MKI67, PTPN1, MFNG, TTBK1, ZNRF3, ATN1, MSRB3, NAA15, RNF220, HMGB3,
FIGNL2, ZNF618, WWC2, GRIK2, DKK3, GAREM1, WDTC1, SPPL3, AAMP, UBE2A, ARID1B, PSME3IP1, RBPMS, CASC3, CD83, DAAM2, PPME1, SPRED1, CLDN1, TSPYL5, SOX3, SP8, SEC23IP, PIM3, PRDM16,
FZD5, RBM47, OPCML, FOSL2, COLGALT2, TENT4B, BCLAF1, NFATC4, PHF21A, EYA3, HRH3, ST7L, BNC2, PTPRD, KHNYN, GPR107, MTF1, MED29, TGIF2, ANKRD52, ZC3H12B, PAFAH1B1, MYT1L, NECTIN4, CNOT6L,
RXRA, BCAT1, RASAL2, ATG12, CPEB4, DEDD2, SPTLC2, FBXO33, HIPK2, BCL2, INKA2, HIPK1, STX17, N4BP3, KREMEN1, JAKMIP3, RND2, BACH2

Gene set: hsa-miR-1228
microRNA 1228. microRNAs (miRNAs) are short (20-24 nt) non-coding RNAs that are involved in post-transcriptional regulation of gene expression in multicellular organisms by affecting both the stability and translation of mRNAs. miRNAs are transcribed by RNA polymerase II as part of capped and polyadenylated primary transcripts (pri-miRNAs) that can be either protein-coding or non-coding. The primary transcript is cleaved by the Drosha ribonuclease III enzyme to produce an approximately 70-nt stem-loop precursor miRNA (pre-miRNA), which is further cleaved by the cytoplasmic Dicer ribonuclease to generate the mature miRNA and antisense miRNA star (miRNA*) products. The mature miRNA is incorporated into a RNA-induced silencing complex (RISC), which recognizes target mRNAs through imperfect base pairing with the miRNA and most commonly results in translational inhibition or destabilization of the target mRNA. The RefSeq represents the predicted microRNA stem-loop. [provided by RefSeq, Sep 2009] (NCBI Entrez Gene Database, 100302201)
Link: http://www.targetscan.org/cgi-bin/targetscan/vert_70/targetscan.cgi?mirg=hsa-miR-1228
